Organism: Homo sapiens
Source: ChEA3 tissue library, osteoblast
Content: genes co-expressed with the factor in samples of this tissue

Co-expressed genes (300):
DRD5, CLEC2A, C2orf78, SEMG2, MYT1, PNLIPRP2, MTATP6P9, RP11-716D19.1, RP11-169D4.3, RP11-345F18.1, EEF1DP4, ZNF877P, DEFB118, LUZP6, FOXO1B, CALHM6, KRT126P, ACTR3BP2, RP11-247I13.6, CTD-2037K23.1, LRRC26, RP11-404F10.5, PRYP3, AC004022.8, FAM184A,
GU182352.1, RP11-134L4.2, MTCYBP29, OR6C64P, RP1-101K10.4, TRIM43B, POTEM, SSX2, CTB-25J19.1, CETN1, RP11-358D17.1, RP11-427E4.1, OR4A5, RP11-98P2.1, RP11-690D19.1, CFAP141, GUCA2B, GPR149, RP11-580P21.1, RPL23AP36, AC009541.1, IGHV1-3, IGLV6-57, AC006326.3, TEX13D,
HBA1, RPS23P6, OR51A8P, FAM30B, MTCO3P20, TRAJ42, OSBPL9P4, TMPRSS11E, AC138623.1, BCRP6, DUXAP3, RP11-507F16.1, TRAPPC2P7, AC009892.2, AC079907.1, AF228730.5, DHFRP2, KRT18P43, RBMY1F, RP11-104D21.2, RP11-10F11.3, RP11-191L9.5, RP11-393B14.2, RP11-399L7.3, RP11-463J7.3,
RP11-488I4.2, RP11-812E19.13, RPSAP65, ELOCP12, ELOCP6, TRBV7-7, VN1R65P, CTB-49A3.1, FLT1P1, HMGN2P22, LOC401913, MED13P1, MTND1P17, OR4A21P, RHAG, RP11-12N13.2, RP11-368M16.8, RP11-424I3.1, RPL12P5, HMX2, SOX14, RP11-630H24.3, GOLGA5P1, ZNF965P, TRAJ16,
RP11-515C16.1, UGT2B28, CYP4F44P, RP11-496B10.1, CRYBA1, RP11-107P7.6, OR4F15, RP11-158I3.1, RNF19BPY, LGALS7, UBE2WP1, ADAM2, BCL9P1, BNIP3P27, OR7A15P, RAB28P1, RP11-123C21.1, AC073476.1, MARK2P5, KRTAP4-4, RP5-1128N12.2, RP13-726E6.2, CTD-2396E7.7, LL22NC03-88E1.17, RBMY1J,
SIGLEC22P, AC131097.4, FRG2IP, OR4C7P, RP11-3K16.1, RP11-639F1.2, GSG1L2, PRSS29P, OR5M13P, OR2W5, KRTAP10-2, MRPL15P1, GSTA9P, INSM2, RP11-662I13.1, OLFM3, RP11-210H10__A.1, MLIP, TEX47, CTD-2014B16.1, OR7E145P, MTCO2P31, RP11-583F24.3, CKS1BP7, DEFB105A,
RP11-432M8.9, TRIM60, RP11-263C16.2, RP11-521C20.1, FKBP4P6, RP11-229C3.4, KRT18P50, ATP23, RP1-59B16.1, PIGFP2, TCEAL5, RP11-759A9.2, CTD-2651C21.3, RP11-218F4.2, RPA2P2, IL23R, CLK3P2, PRAP1, SERPINA2, HNRNPH1P2, PDE6C, AMMECR1LP1, DEFB4B, OR2AK2, LCE1E,
RP11-321E2.8, RP11-321E2.9, OR1E3, RP11-693I21.1, RPL19P18, PKP4P1, LHX3, CTB-70D19.1, RP1-249H1.3, RP11-549A6.1, LMX1A, OR4C48P, MTND2P8, AC010412.1, AC022405.1, RP11-38C17.1, RP3-344J20.3, RP11-508N22.6, RP1-190J20.2, OR2T35, AC007969.5, SATL1, RP11-603J24.7, GOLM2P1, MEIG1,
LYZL2, TUBB8P4, IGLV2-5, PRR23A, UGT2B27P, OR1D3P, RP11-476I15.6, CEACAMP9, BORCS7-ASMT, CHCHD4P4, RP5-1055C14.6, C7orf33, GNGT2, HNRNPA1P3, ATP5MC1P4, APOC3, ZNF101P1, AC055733.1, MSMB, AC006335.11, PDYN, CH17-124M20.1, RP11-633G11.1, LGALS4, RP11-83J16.1,
DNAJB5P1, KCNJ16, LCE1C, AC138517.5, RP11-62C3.10, ITIH1, RP11-270C12.3, GNA15, IGHD, RP11-432M8.10, RPL7P61, ZNF648, GAPDHP51, UGT1A10, ANAPC10, FAM24A, FEM1AP3, U82671.8, RPSAP14, OR7C2, KRTAP10-12, SNX18P23, IGLVIV-66-1, HMGN2P31, AQP4,
CICP11, RP4-539M6.18, RP11-10G12.1, OTOP2, OTOL1, IGLV2-23, NPM1P30, AC013439.4, C18ORF21, DNAI7, RTL4, RP11-156P1.2, RPS23P1, REM2, RP11-641C17.4, ADGRE1, CTD-2026D20.3, IL22RA2, RPS3AP47, SMARCE1P3, TAAR4P, TMEM191A, RP4-789D17.4, AF013593.1, RPL31P61,
DEPDC7, NUP62CL, RPS27P15, SLC22A10, ETF1P3, PAX6, TARM1, WNT10A, H3C8, OR7E156P, SNX18P14, RP11-1016B18.1, NPM1P10, KRT222, RP5-1107A17.2, RPSAP67, SYCE1L, AC009506.2, GKAP1, TOPAZ1, AC010150.1, C19orf81, PRR23C, SLCO1B1, RP11-398J16.1

Transcription factor: ZNF138 (zinc finger protein 138)
